GO term: anterior region determination
Species: Drosophila melanogaster
Database: Gene Ontology annotations
Description: Specification of the anterior (head and thoracic segments) of the embryo by the gap genes; exemplified in insects by the actions of hunchback gene product.
Identifier: GO:0007355
Parent terms: is a anterior/posterior pattern specification; part of zygotic determination of anterior/posterior axis, embryo
Aspect: biological process
Evidence codes: IMP mutant phenotype; TAS traceable author statement

Genes annotated directly (2):
- oc (ocelliless): involved in, TAS PMID:12867048
- bcd (bicoid): involved in, IMP PMID:15649476
